Organism: Homo sapiens
Source: DSigDB
Evidence: text mining of abstracts

Genes named with it (8):
- KCNN3 (potassium calcium-activated channel subfamily N member 3): PMID 23511633, 24177326, 20200132, 24858807, 21426317
- SLC25A20 (solute carrier family 25 member 20): PMID 24595308, 23723370, 21557879, 21606112, 24463178, 24730248
- IKZF1 (IKAROS family zinc finger 1): PMID 24138859, 20348218, 21880870, 24595308, 24177326, 21868633
- CSF2RA (colony stimulating factor 2 receptor subunit alpha): PMID 22235229, 21585387, 22217882, 21362151, 21382382, 24511395
- KCNMA1 (potassium calcium-activated channel subfamily M alpha 1): PMID 19934650, 21868633, 24737063, 23407879, 22322970, 24137539
- ATP8A2 (ATPase phospholipid transporting 8A2): PMID 21996476, 20974108, 21562307, 22131399, 21606112
- EDN1 (endothelin 1): PMID 21382630, 22964465, 20465591, 21382382, 22766583, 22766583
- SLC7A1 (solute carrier family 7 member 1): PMID 23889563, 23723370, 22538863, 21615723, 21362151, 20870805

Compound: CTX Toxin
